Set: 18172295-SuppTable1
Species: Homo sapiens
Database: Harmonizome dataset GeneSigDB Published Gene Signatures
Study: PMID:18172295
Link: http://genesigdb.org/genesigdb/signaturedetail.jsp?signatureId=18172295-SuppTable1
Set type: PubMedID
Association: gene-PubMedID associations by PubMedID of publication reporting gene signature
Measurement: association by data aggregation

Genes (248):
MX1, HSPA1A, MAP3K6, ATF7IP2, DPEP3, HERC6, BUB1, PAEP, IL6R, MAGEA6, SSX4, DHX8, HLA-DOB, IFIT3, CYP3A5, CCR7, S100A13, CELSR1, CTSS, CCNB1, SAMSN1, MAGEA9, PACSIN2, CD1E, LCP1,
PIP5K1A, AGRN, IQSEC3, IGFBP3, AKAP12, TFF2, IER3, CLU, RGS13, SURF2, ISG20, CSTA, HLA-DPA1, TANK, CEL, PRF1, TNFRSF1B, MAGEC1, USP18, KYNU, S100P, VCX, KCNN2, ALCAM, NCF1,
RIGI, TNFRSF9, PLK1, ALDH2, HLA-DMB, CST7, IFIT5, RGS1, RAB13, NADSYN1, IRS2, IFIH1, COL9A2, HLA-DRB6, TNFRSF4, NCF4, BMP2K, PRSS2, ST8SIA1, NCR2, HLA-DQB1, CXCL13, CCNF, PRAME, CDC42EP4,
DAZL, HLA-DRB1, HSD17B1, GCNT3, DDX43, IFI27, TBX3, FUT7, BCL6, XIST, GPM6B, EBI3, DAPP1, L1CAM, CUL7, UBD, CNTNAP2, PIK3CD, SPIB, TNFAIP2, IFI44, CAPG, ENPP2, MMP9, MCAM,
LORICRIN, HCK, H3C4, SYNPO, ADAMDEC1, CXCL10, FOXM1, IDH2, EPHX2, GPC4, DOK4, CX3CR1, CHI3L1, HLA-DMA, OLFML2B, SLAMF7, GPNMB, H2AC8, CENPF, CACNG3, SSTR2, S100A4, HLA-DQA2, IL32, APOBEC3G,
ZSWIM8, CD200, GBP1, APOC1, TNFAIP6, LRFN4, IGFBP4, MSR1, RPS2, CLEC7A, CDH11, IFIT1, SEPTIN9, RAB9A, PECAM1, IL1R2, MICAL1, REL, HLA-DPB1, GATA3, MAP3K8, HLA-DRB4, HNMT, ARNT2, APOE,
PLEK, SMARCA1, BTN2A2, SSX1, S100A6, FKBP5, AIRE, UPB1, SOCS1, ICAM1, VAMP8, RASSF2, LAMP3, NQO1, CRYBB1, PDE4DIP, BIRC3, ID1, MAGEA3, TRIP6, FSCN1, SSX2, IFITM1, IFI44L, HLA-DRA,
FASTKD4, CCL19, OCA2, TFPT, HLA-DQA1, LAMC2, LDLR, NRXN1, TOP2A, SPARC, CDKN1A, H2AC11, CYP1B1, TNFRSF11A, MAGEA4, NR4A3, MUC1, STAT1, DOCK10, BLK, PHLDA2, MYO9B, CEP15, CHRNA1, TKTL1,
TRIM22, IL13RA1, ATP13A2, ADAM19, CD86, VCAM1, LPXN, CCNG2, LSP1, ABAT, TFPI, TNFRSF25, PML, GPSM2, SSX3, CAPN3, PLA2G4C, DDAH2, TSPAN15, SOCS3, PMAIP1, CLDN3, CYRIA, CSAG2, MAGEB1,
PPP1R16B, MAFB, FBN1, CTSH, APOBEC3F, SNN, KLF4, RELN, KRT7, DNMT3L, IGHA1, SERPINF1, CDH1, PTGER4, PYY, IL15, CSF2RB, H2BC8, MAGEA12, MBNL2, IL3RA, CDC20, NCF2
